Compound: cetirizine
Species: Homo sapiens
Database: DSigDB
Evidence: ChEMBL activity

Targets (1):
- TEK (TEK receptor tyrosine kinase)
